# ventral nerve cord primordium

Organism: Drosophila melanogaster
Source: FlyBase phenotype annotations (phenotypic class, or the anatomical structure affected)

Primordium which is formed by the delamination of neuroblasts from the ventral neurogenic region. The first of five waves of delamination starts towards the end of embryonic stage 8. During stage 11, the mesectoderm loses contact with the outer surface and forms neuronal and glial precursors in the midline of this primordium.

Genes whose perturbation gives this phenotype (8):
- abd-A (abdominal A): abd-A<MX1> (embryonic stage) PMID:28392108
- Abd-B (Abdominal B): Abd-B<D18> (embryonic stage) PMID:28392108
- dap (dacapo): dap<04454> (embryonic stage) PMID:28392108
- Dronc (Death regulator Nedd2-like caspase): Dronc<51> (embryonic stage 15, rescuable maternal effect) PMID:15572131
- Egfr (Epidermal growth factor receptor): Egfr<f2> PMID:17898168; Egfr<f5> PMID:12163402
- gro (groucho): gro<E47> (maternal effect) PMID:17898168
- N (Notch): N<55e11> PMID:17898168
- sim (single-minded): sim<2> PMID:11071757

Identifier: FBbt:00005554
Parent terms: is a developing embryonic structure; is a primordium; is a portion of tissue; is a ventral ectoderm derivative; part of extended germ band embryo
